Organism: Homo sapiens
Source: Harmonizome dataset InterPro Predicted Protein Domain Annotations
Set type: protein domain
Association: protein-protein domain associations by sequence similarity to domain signatures
Measurement: association by computational motif search

Genes (39):
C6 C7 C8A C8B C9 CD320 CFI CORIN DGCR2 HSPG2 LDLR LDLRAD3 LDLRAD4 LRP1 LRP10 LRP11 LRP12 LRP1B LRP2 LRP3 LRP4 LRP5 LRP6 LRP8 MAMDC4
MFRP NETO1 NETO2 RXFP1 RXFP2 SORL1 SPINT1 SSPOP ST14 TMPRSS15 TMPRSS2 TMPRSS3 TMPRSS7 VLDLR

Gene set: Low-density lipoprotein (LDL) receptor class A, conserved site
Link: https://www.ebi.ac.uk/interpro/entry/IPR023415
